Organism: Homo sapiens
Source: ChEA3 tissue library, ovary
Content: genes co-expressed with the factor in samples of this tissue

Co-expressed genes (300):
AC073091.2 UNC45B OR5M6P MTND4P15 MYL2 NEB HMGB3P10 LRRC37BP1 RP11-162O14.1 RP11-162O14.2 DR1 RCC2P6 AC016734.2 CHURC1-FNTB RP11-347C18.1 RP11-805L22.2 AC008155.2 GSTM2 TPD52L3 AC003989.4 ZNF429 CA3 ZNF570 LMOD2 MYH7
ZNF726 ZNF708 ARHGAP32 MTND1P36 MYBPC1 MYOM2 NDUFB9P1 RP11-347J14.4 RPSAP16 RP11-289I10.2 RPS20P22 ZNF559-ZNF177 RP11-767N6.2 AC084219.2 GAN FAM124B CKM KRT42P BTF3P12 HMGB1P7 RP5-1024G6.9 IPO7P2 RP11-641C17.4 KCNMB3P1 ZNF606
RP11-546M4.1 ATP7B CEP350 NEUROD1 FTO HTN3 RP11-95J11.1 LAMTOR3P2 ART3 RP11-84A14.6 RP11-577N1.2 RP11-393K19.1 AC017078.1 CTD-2230M5.3 FCF1P9 RP4-725G10.3 RP6-204F4.2 KRT18P4 RP11-466J24.1 ZNF66 RPL23AP51 RP5-947P14.2 RP11-467L19.8 RP11-471G13.2 L3MBTL3
SDAD1P2 TYRL MRPL20P1 GOLGA6L3P MTND2P6 SEPTIN4 GSTM5P1 TRAV23DV6 RP11-624J6.2 RP11-342F21.1 SLC28A2 PTPRVP SLC22A6 RP11-161H23.10 CARTPT KLHL41 CTD-2049O17.1 PRB3 RP11-844G16.1 UBQLN3 FAM8A2P KRT18P43 KLHL34 KRT8P13 ZNF826P
FRG1KP ZNF268 CASS4 RP11-346E8.1 RP11-109N23.1 RPS3AP43 PADI6 CICP5 ZNF792 MYL11 FAM30B DNAH10OS TCTN1 ST13P19 RP11-3L10.3 PDZD9 RP11-19G24.1 MYH2 RP11-311P8.2 RBM4B RP11-437B10.1 MMAA ZNF321P TBC1D3P3 PGK1P2
AE000658.25 OR52Z1 USP12PX RAX AC073465.1 ZNF441 PRR19 ZPR1P1 RP11-540B6.2 GBP1P1 ACTL9 RP11-535M15.2 GOLPH3L ARL2BPP2 ZDHHC15 OR8B2 TMPRSS12 NAPB ASB9 FAM86KP GMFBP1 AC016716.1 LPAR4 RP11-270M14.1 TTN
SLFN11 ZSCAN30 RP11-16F15.4 NCALD RP11-320N7.1 RP11-742D12.1 SPATA31E3P AMHR2 IZUMO2 CTD-2544L4.1 NEK5 NSG2 IGFBP5 RP11-9J18.1 RP11-204M4.1 RP11-81M19.1 GDPGP1 ORC4 MLLT3 MIA3 ELMO2P1 BNIP3P36 ZNF304 CCDC66 RP11-809H16.3
EI24 RP11-44N12.4 RP11-5N19.3 BCAP31P1 XIRP1 RP11-177B4.1 ZNF483 TOGARAM1 ADAM32 PCDHB16 RP13-492C18.2 NDUFAB1P1 UNC79 ZNF33BP1 TRAV13-1 CTC-563A5.4 RP11-724O16.1 CACNA1S KLRC4 ZNF700 ACTN3 OR10AD1 NCR1 ZNF99 ZDHHC4P1
DSG3 RIMKLBP1 AC004987.10 FNTAP2 HMGN2P28 AC006335.11 GDAP2 PALB2 ZSCAN16 MSMP ZNF611 SUDS3P1 SLC24A2 EIF1P3 IL5 TNNT3 TESC NIFKP4 CTC-479C5.12 RP11-10O17.1 ZNF121 AC006014.7 CNTNAP3P5 OR4C50P ASB16
RPS4XP22 RP11-562I5.1 RP11-477J21.2 PAQR7 ZNF610 RP11-432I13.6 ZNF564 MDM4 SULT1B1 AC092835.2 ODAD1 SEPHS1P6 RP13-210D15.8 KRT24 RP11-162A12.3 GOLGA8Q MYL1 CDH7 WDR37 RP5-1021I20.4 ZNF785 NDUFB5P1 RP11-618P13.1 POPDC3 PRR27
SLU7 RPSAP74 HTR3E SHC1P2 ZNF100 GCNT1 TMEM169 HEPACAM AC005176.2 FKBP9P1 EVC2 MTMR8 APOBEC3G ZNF766 NOSTRIN CFAP92 RP11-744K17.8 ZNF417 RPSAP48 ZNF136 TMEM45A ABRA ELMO1 DGAT2L7P SLC71A3P
ESRRB PRSS37 LMOD3 RP11-62C3.10 CXCR6 PRKAG3 NPIPA7 RP11-584P21.4 RP11-402K9.1 AC005086.1 SLFN5 RP11-597D13.7 ZNF844 TMCO2 RNPC3 PLEKHA3 GNRHR2P1 MTRFR SUMO2P6 TNFRSF13B CXCL17 PACRGL XPOTP1 RP3-407E4.3 MREG

Transcription factor: ZNF69 (zinc finger protein 69)
